vascular wound healing (GO:0061042)
Mus musculus, miEAA, GO Annotations indirect mature

microRNAs (30):
- mmu-miR-93-5p
- mmu-miR-16-5p
- mmu-miR-381-3p
- mmu-miR-124-3p
- mmu-miR-329-3p
- mmu-miR-20b-5p
- mmu-miR-344e-3p
- mmu-miR-34b-5p
- mmu-let-7b-5p
- mmu-miR-126a-3p
- mmu-miR-29b-3p
- mmu-miR-362-3p
- mmu-miR-106a-5p
- mmu-miR-539-3p
- mmu-miR-466i-3p
- mmu-miR-344d-3p
- mmu-miR-146a-5p
- mmu-miR-375-3p
- mmu-miR-362-5p
- mmu-miR-20a-5p
- mmu-miR-150-5p
- mmu-miR-26a-5p
- mmu-miR-223-3p
- mmu-miR-17-3p
- mmu-miR-410-3p
- mmu-miR-17-5p
- mmu-miR-466f-3p
- mmu-miR-15a-5p
- mmu-miR-499-5p
- mmu-miR-340-5p
